Transcription factor: Otx2 (orthodenticle homeobox 2)
Organism: Mus musculus
Source: UniBind robust binding sites (part 1 of 5)
Method: ChIP-seq peaks with a well-placed motif match, within 1000 bases of a transcription start site; from most of the collection's experiments

Genes with a site, most supported first (12568):
Pou2f1, Surf6, Fsbp, Acaa1a, Thap4, ENSMUSG00000101952, Degs1, Nufip2, Med24, E2f3, Fgd4, Naa50, Atp6v1a, Gm50348, Tpd52, Gm10728, Ccdc171, Crocc, Shroom3, ENSMUSG00000107353, Gtf2ird1, Gm42882, Rab43, ENSMUSG00000088354, Prcp,
Fam149a, Ing2, ENSMUSG00000074357, Zfp317, Gm39456, Pcyt1b, Stk11ip, Tmem9, Zbtb18, Lims1, Ccar1, BC025920, ENSMUSG00000097309, Slc35e3, Sp2, Npepps, Gm11592, Laptm4a, Cipc, Atp5mj, Heatr1, Gm47157, Gas1, Nudt13, Neil2,
Zfp623, Pmm1, A930003A15Rik, ENSMUSG00000099233, Gm49598, Zfp960, Luc7l, Arhgap28, Npc1, Mir145a, Tjp2, Lrrc8a, Phyhd1, Slc25a25, Mir124-2hg, Trim2, Pias3, Abca4, Raver2, Leprot, ENSMUSG00000077323, Gm28872, Gm13027, Abcf2, Wfs1,
Chek2, Hscb, Bicdl1, Gm14508, Gm38102, Abhd11, Gnb2, ENSMUSG00000090873, Gm43378, Mad2l1, A2m, Rps9, Kmt5c, Zfand6, Echs1, Gm44999, ENSMUSG00000074178, Gm35850, Acad8, Thyn1, Tmem218, Il18, Cul5, Gm16124, Bbs4,
4933433G15Rik, Ccdc51, Tma7, Klhl18, Rgs20, Atp6v1h, Sdhaf4, ENSMUSG00000102495, Mpp4, Dnpep, Clasp1, Tdrd5, ENSMUSG00000103705, Pigc, Gm38304, Sdccag8, Cep170, Ahctf1, Nhsl1, Sgk1, Tbc1d32, Anapc16, Ascc1, Gm35721, Med16,
ENSMUSG00000095023, Polr3b, Metap2, Btg1, Dusp6, Zdhhc17, Rab3ip, Rmnd5b, Trappc2b, ENSMUSG00000106175, Ubb, ENSMUSG00000087120, Aatf, Slc35b1, Gm29477, Cwc25, Mir6928, Kpna2, Rgs9, Gm20208, Hdac9, Brms1l, Pnn, Rdh12, Akr1e1,
ENSMUSG00000094772, H2bc4, H2ac6, ENSMUSG00000104997, Gm47781, Zfp369, Slc38a9, Snx18, 4833420G17Rik, C130012C08Rik, Gm49156, Ngdn, Btf3-ps18, Dnal4, Mir6392, Abcd2, Lima1, Marf1, Mir484, Lmln, Sec22a, Rabl3, Gtf2e1, Nfkbiz, Rcan1,
Prkn, Zfp213, Gm36199, Zfp871, ENSMUSG00000091968, Cenpq, Mmut, Guca1a, Hdgfl2, Gm49932, Arhgap12, ENSMUSG00000098284, Gm19466, Fxn, Pprc1, Gbf1, Add3, Gm25541, Gm13421, Urm1, ENSMUSG00000105724, Fmn1, Zfyve19, Dnajc17, Ganc,
Ddrgk1, 3300002I08Rik, Polr3k, ENSMUSG00000082766, Samd7, Slc25a44, Gba1, Arnt, Gm43584, Rbm15, Gm43009, Ank2, Rap1gds1, Srsf11, Lrrc40, Gm43362, B4galt1, Scp2, ENSMUSG00000028700, Akirin1, Snora16a, Snhg12, ENSMUSG00000105911, Pla2g5, Tomm7,
ENSMUSG00000106896, Nsun5, Mindy4, Gnb3, Gm43909, Ndufa3, Isoc2b, Hnrnpl, Rbm42, Kctd15, Gm15545, Prmt1, Ddias, Tpp1, ENSMUSG00000053081, Uros, Bccip, Gm38065, Gm16180, Erich1, Cenpu, Clcn3, Homer3, Smim7, Psme3ip1,
Rspry1, Cfap263, Mphosph6, ENSMUSG00000074065, Tomm20, Kbtbd3, Aasdhppt, Sesn3, Fbxl12, Ubl5, Tmed1, Gramd1b, ENSMUSG00000111504, Bco2, Cplx3, Rplp1, Fem1b, Trip4, Csnk1g1, Eef1a1, Tcea1, Gm16041, Rrs1, Terf1, Cflar,
Srgap2, Fam72a, Nucks1, Lemd1, Dedd, Itpkb, ENSMUSG00000055676, A730013G03Rik, Katna1, Stxbp5, Cdk19, Jmjd1c, Cirbp, Dazap1, Mbd3, Prdm4, Hsp90b1, Ttc41, ENSMUSG00000092686, Ndufa12, Gm4792, LOC118567817, Saxo6, Tspan31, A730063M14Rik,
Ptges3, Cs, Plek, Cfap36, Rps27a, Clhc1, Hnrnph1, Ube2b, Gm12204, Cdkl3, Uqcrq, Snord118, Gucy2e, Zbtb4, ENSMUSG00000085088, Unc119, Wsb1, Psmd11, Ankrd40, Mir6927, Odad4, Dnai2, Nup85, Cenpo, Ptrhd1,
ENSMUSG00000112404, Cbll1, Gm29541, Polr1f, G2e3, Tmx1, Tmem229b, Zfyve26, Evl, Siva1, Itgb8, Mtr, ENSMUSG00000113440, Gm47348, Edn1, Tpmt, Kdm1b, Tspan17, Caml, Gkap1, Hnrnpk, Arrdc3, Adgrv1, Mef2c, Zbed3,
Gm47158, Fhit, ENSMUSG00000089785, Top2b, Gm48163, Thrb, Ero1a, Gm6498, Tep1, Gm26782, Hmbox1, Ints9, Sorbs3, Gm49417, Tsc22d1, Pcca, Gm48956, Gm49077, Sybu, Ago2, Plec, Mir1942, Hgh1, Pacsin2, Mlc1,
Gm49437, ENSMUSG00000116506, Gm49494, Sp1, Cbx5, Nmral1, Xxylt1, Ccdc14, ENSMUSG00000086324, Tbc1d23, Pacrg, Gm5165, Paqr4, Prss33, Msrb1, Mrpl28, U2af1, Mad2l1bp, A230051N06Rik, Plin3, Twsg1, Dpy30, Thada, Six3os1, Ino80c,
Wdr33, Hspa9, Pcdhac2, Tmed7, Eif1a, Me2, 4930445N18Rik, Slc29a2, Slc3a2, Eml3, Rom1, Tle4, Kcnv2, Atad1, Cpeb3, Kif11, ENSMUSG00000117848, Gm50394, Ccdc186, Camsap1, Zdhhc12, ENSMUSG00000082931, Ttc21b, Zdhhc5, Cstf3,
ENSMUSG00000085448, Bmf, Tmem87a, Trpm7, Stk35, Tasp1, Abhd12, Psmf1, Mafb, Snx21, Zmynd8, ENSMUSG00000087648, ENSMUSG00000104092, Eif5a2, 1700112D23Rik, Usp13, Pex5l, Prcc, Arhgef2, Npr1, ENSMUSG00000085956, Cimap3, ENSMUSG00000106093, Bcar3, Ints12,
Gstcd, Rpf1, Miga1, Virma, Runx1t1, Otud6b, Pip4p2, Wwp1, Ufl1, Pigo, Inip, Gm11250, Kdm4c, Sh3gl2, Pde4b, Stil, Rad54l, Mutyh, Toe1, Ybx1, Stk40, Cep85, Luzp1, Tbc1d14, Lias,
Rpl9, ENSMUSG00000085858, Ppef2, Naaa, Ssh1, Kdm2b, A930024E05Rik, Pitpnm2os2, Por, Srrt, Gm43150, Coxfa4, Herc3, Gadd45a, Eva1a, Dctn1, Spr, ENSMUSG00000045095, Rnu7, Etnk1, Tnnt1, Gm24537, Gm45069, Zfp78, Zfp446,
Fbxo27, Zfp788, Zfp175, Akap13, Polg, ENSMUSG00000108599, Fzd4, Uvrag, Gm45185, Gm18943, Plekhb1, Apbb1, Psma1, Gm28198, Ctsd, Insr, Rps23rg1, ENSMUSG00000074461, Smim19, Slc20a2, Sorbs2, Wdr17, Slc18a1, Gatad2a, Zfp961,
Slc35e1, ENSMUSG00000097000, Siah1a, Gm10637, Matcap1, Fhod1, Slc9a5, Txnl4b, Dhx38, Msantd4, Endod1, Ntm, 4930517E14Rik, ENSMUSG00000111511, A030010E16Rik, Commd4, Gm17231, Snapc5, Hacd3, Fbxo9, Trpc1, Cdv3, Gm9451, Ifrd2, Gm16343,
Ndufaf3, ENSMUSG00000103103, Mir425, ENSMUSG00000092915, Mir191, Pfkfb4, Gm38004, Kif9, Fyco1, Arr3, Uprt, Mid1, Sgk3, Ppp1r42, ENSMUSG00000095780, Ncoa2, Imp4, Vma22, Wdr75, Gls, Nbeal1, Idh1, ENSMUSG00000101764, Usp37, Gm16582,
Trip12, Sag, Cops9, Nifk, Rnu4atac, ENSMUSG00000107722, Epb41l5, Slc45a3, Igfn1, Gm26665, Pbx1, ENSMUSG00000073486, Coq8a, Gm38293, Sde2, ENSMUSG00000089429, Rrp15, ENSMUSG00000097784, 1700023G09Rik, Gm38161, Camk1g, ENSMUSG00000112146, Fbxo30, ENSMUSG00000097007, Tnfaip3,
Map7, 4930405J17Rik, Slc18b1, Dse, Gtf3c6, Rhobtb1, Cdk1, Snrpd3, Gucd1, Hacl2, Ptbp1, Polr2e, Plk5, Mknk2, Sf3a2, Plekhj1, Lta4h, Krr1, Nup107, Gm47480, Cand1, Mars1, Stat2, Pan2, Rps26,
Tmem198b, Pik3ip1, Gm12592, Osbp2, Pes1, ENSMUSG00000085665, Tlx3, Gm12116, Gabrp, Rufy1, Nt5m, Pemt, Rpl26, Rangrf, Sat2, Aipl1, Prpf8, Dusp14, Krt10, Gm11940, Klhl11, Acly, Ramp2, Rdm1, ENSMUSG00000065767,
Arl4d, Ubtf, Hexim1, Kansl1, Arsg, Prcd, ENSMUSG00000086306, Slc25a10, ENSMUSG00000086929, Adam17, Gm49586, Rps7, Trappc12, Nemf, Psma3, Dhrs7, Hspa2, 4930426I24Rik, Arg2, Rad51b, Psen1, Ptgr2, Vrtn, Nek9, Tmed10,
Gm47819, Samd15, Sptlc2, Spata7, Ttc8, Ndufb1, Otub2, Coa8, Bag5, Tmem179, Dync2i1, Gm30239, ENSMUSG00000106281, H4c9, H2bc11, H2ac11, ENSMUSG00000105433, ENSMUSG00000104771, H2bc6, H1f4, ENSMUSG00000080741, H4c3, Rpp40, Gm48746, Phactr1,
Kif13a, Rnf44, Fam193b, Rmi1, ENSMUSG00000089854, Ndufs6, Mrpl36, Exoc3, Fam169a, Map1b, Gm26559, Srek1, Gng2, Pde12, ENSMUSG00000096052, Il17rd, Dcp1a, Hacl1, Btd, Gm49387, 1700024G13Rik, ENSMUSG00000089901, Sall2, Acin1, 1700123O20Rik,
Mphosph8, Nup58, Ints6, Clu, Bnip3l, Gtf2f2, Naa16, Pcdh8, Klf12, Cln5, Ttc33, ENSMUSG00000087532, Rictor, Egflam, Gm16029, Zfp622, Gm49216, Trib1, ENSMUSG00000097493, Zfp41, Top1mt, Arhgap39, Rtl6, Zcrb1, Pphln1,
Arid2, Larp4, AU021063, Map3k12, Anks3, Dnaaf8, Myh11, Yeats2, ENSMUSG00000088049, Eif4g1, Ephb3, 2510009E07Rik, ENSMUSG00000097621, Zfp148, Gm15640, Arl6, Scaf4, Cfap298, ENSMUSG00000116607, ENSMUSG00000023809, Sft2d1, 4930506C21Rik, Gm49987, Tbp, Psmb1,
Lix1, ENSMUSG00000118107, Mrpl2, Klc4, Prph2, Shd, Ranbp3, Khsrp, Ltbp1, Cdc42ep3, Gm17315, ENSMUSG00000088193, Mcfd2, Crem, Ankhd1, Dele1, 1700086O06Rik, Arhgap26, Ap3s1, Atg12, Minar2, Seh1l, Gm26910, Katnal2, Yif1a,
Gm16538, Sac3d1, Men1, Otub1, Mark2, Gm50321, Il33, Rpl31-ps20, Gm32081, Ccnj, Loxl4, Got1, Kazald1, Oga, Actr1a, Celf2, ENSMUSG00000087086, Acbd5, Paxx, Ntng2, 6530402F18Rik, Kyat1, ENSMUSG00000100747, Miga2, Prdm12,
Swi5, ENSMUSG00000084908, Dab2ip, Gm44443, Zeb2, Gm13572, Itgb6, Csrnp3, Sp5, Dcaf17, Mettl8, Rbm45, Frzb, ENSMUSG00000099206, Ckap5, Atg13, ENSMUSG00000093033, Slc12a6, Emc4, Spred1, Knl1, Rmdn3, Vps18, Ckmt1, Wdr76,
Flrt3, Smim26, Cfap61, Gzf1, Snph, Gss, Phf20, Wfdc2, Gm20431, Peds1, ENSMUSG00000085914, Gm14235, Adnp, Osbpl2, Lkaaear1, Mrps28, Skil, Kcnmb2, Actl6a, Mgarp, Dclk1, Plch1, Tmem154, Iqgap3, Scamp3,
Tnfaip8l2, Prune1, Aph1a, Anp32e, Bola1, Gphr, Gja5, Bcl9, Prkab2, Slc16a1, ENSMUSG00000078604, Extl2, Slc30a7, Gm42929, Pde5a, 4930447N08Rik, Gm28543, Elovl6, Gm35986, Gm42697, Ostc, Ube2d3, 4930539J05Rik, ENSMUSG00000080330, Dnajb4,
Rragd, Ube2j1, 4933421O10Rik, Smu1, Dcaf12, Atosb, ENSMUSG00000096974, Tomm5, Trmo, Tmeff1, Slc31a1, Cntln, Elavl2, Atg4c, Mier1, Dnai4, Magoh, Zyg11b, ENSMUSG00000095676, P3h1, AU022252, Rims3, Fhl3, Zmym4, Snora44,
Eya3, Stmn1, Mtfr1l, Usp48, Sh2d5, Ubr4, Gm13031, Mmel1, Ccnl2, Samd11, Rundc3b, Slc4a2, Dpp6, Tyms, Preb, Tnip2, Grk4, 2210406O10Rik, D5Ertd579e, Gm15823, ENSMUSG00000105013, Utp3, Mob1b, Ccng2, Cds1,
Mtf2, Zfp605, Coro1c, Pop5, Gm13831, Rnf10, Dynll1, ENSMUSG00000086368, B230112J18Rik, ENSMUSG00000080412, Gm42498, Psph, Cct6a, Asl, Crcp, Kctd7, Zcwpw1, Stag3, Brat1, Trrap, Rpl21, Uspl1, ENSMUSG00000107164, N4bp2l2, Vps50,
Ppp1r9a, Tmem168, Pot1a, Zc3hc1, ENSMUSG00000086542, Slc23a4, Ift56, Ezh2, Snx10, Nt5c3, Vmn1r4, Tigd2, E230016M11Rik, Serbp1, Krcc1, Gm44771, ENSMUSG00000106784, Rab7, Sec13, Tmcc1, Fbxl14, Grcc10, Mlf2, Foxm1, Itfg2,
Clec2d, H4c16, Gm43969, Ttyh1, Cox6b2, Nat14, Zfp784, U2af2, Gm45133, Zscan22, Chmp2a, Mzf1, ENSMUSG00000065893, Zfp180, Zfp428, Zfp574, Rab4b, Map4k1, Eif3k, Zfp27, Krtdap, Gm12781, Pop4, Gm28453, Etfb,
Etfbl, Atf5, ENSMUSG00000074141, Nup62, Ldha, LOC102637012, ENSMUSG00000086232, Lins1, Synm, Gm45102, Rlbp1, ENSMUSG00000084462, 4933406J10Rik, Fam181b, ENSMUSG00000054061, Pak1, Anapc15, Numa1, Lmo1, BC051019, ENSMUSG00000085945, Polr3e, Usp31, Cdipt, Cdiptos,
Maz, Vkorc1, Tial1, Lhpp, Ctbp2, C230079O03Rik, Rnh1, Nap1l4, Evi5l, Timm44, Gm15348, Mtus1, Lrp2bp, Wwc2, Hmgb2, Marchf1, Uba52, Mvb12a, Calr3, 1700030K09Rik, Asf1b, Gm10644, Farsa, Trir, Gm45332,
Spmip8, Got2, ENSMUSG00000109997, Pla2g15, Cog4, Sf3b3, Gabarapl2, Hsbp1, Zcchc14, Gm27030, Drc4, Egln1, Birc2, Raver1, ENSMUSG00000086016, ENSMUSG00000111497, Atg4d, Prdm10, Ccdc15, Gm47153, ENSMUSG00000111570, Scaper, Gm7435, Sin3a, Csk,
Cd276, Arih1, Myo9a, Senp8, Ubap1l, Lactb, Tcf12, Gm38111, Mns1, Gnb5, Cilk1, Impg1, Zfp949, Zbtb38, Spsb4, Cep70, Gm38327, Poc1a, 6430571L13Rik, Gnai2, Traip, Qrich1, Map4, Ccdc12, Ubp1,
ENSMUSG00000087925, Gm26351, Mcf2, Mecp2, Morf4l2, Fam199x, Apex2, Tmsb4x, Sulf1, Gm37162, Rpl7, Bag2, Mir5103, ENSMUSG00000102336, Mgat4a, AI597479, Tgfbrap1, Uxs1, Nabp1, Igfbp2, Plcd4, Cdk5r2, Fbxo36, Slc16a14, Panct2,
Gin1, Ppip5k2, Phlpp1, Gm20753, Ubxn4, Dars1, Fcmr, Tmcc2, Camsap2, Lhx9, Glrx2, Glul, Mir8114, BC034090, Cep350, ENSMUSG00000102833, Soat1, Ralgps2, Tnr, Mrps14, Gm37634, Dcaf6, Mpzl1, Uck2, ENSMUSG00000102909,
Ccdc190, Ppox, Pex19, Dcaf8, Cfap45, Nvl, Cnih4, Trp53bp2, ENSMUSG00000073482, Spata45, Nek2, Gm38037, Rd3, Gm37783, Plekhg1, Mthfd1l, Esr1, Pcmt1, Sash1, ENSMUSG00000112102, L3mbtl3, Hey2, ENSMUSG00000046463, ENSMUSG00000087891, Tysnd1,
1110002J07Rik, Gm26576, Reep3, Gm20609, Cfap410, Cstb, 2310011J03Rik, Rexo1, Gm29093, Cactin, Txnrd1, Slc6a15, Syt1, Gm36208, Ppm1h, Os9, Gm48815, Naca, Rbms2, Dnajc14, Drg1, Slc35e4, Sf3a1, Ccdc157, Ogdh,
Purb, Snora9, Snhg15, Ramp3, Cnrip1, Lgalsl, Fam161a, Rel, Rtn4, Sptbn1, Bod1, Gm12147, Rnf145, 4930597A21Rik, Zfp62, Gm12660, Ppp2ca, ENSMUSG00000093006, 9530068E07Rik, Hspa4, Slc22a21, Hint1, Atox1, Rai1, Rcvrn,
Pfas, Ctc1, Hes7, Atp1b2, Mpdu1, Pafah1b1, Tsr1, Sgsm2, Sez6, Phf12, Vtn, Poldip2, Vma12, ENSMUSG00000080600, Ap2b1, Ska2, Prr11, Kat7, Gm11520, Gngt2, ENSMUSG00000084936, Fbxl20, Med1, Pgap3, Ikzf3,
Coa3, Cntd1, Etv4, Rundc3a, Gjc1, Nsf, Snord104, Gm22711, ENSMUSG00000105884, Rpl38, Foxj1, Gm11729, Syngr2, Gm20708, Engase, Eif4a3, Tbcd, Gm31938, Platr19, Atxn7l1, Bzw2, Ankmy2, Immp2l, Pnpla8, Gm47096,
Sec23a, Gemin2, Trappc6b, Prpf39, Lrr1, Actr10, Gm26709, Cox16, Sipa1l1, Jdp2, Tgfb3, Gm48008, Tmed8, Gm48806, Ptpn21, Gm47138, Nrde2, Wdr20, Clba1, Ptprn2, Sp4, ENSMUSG00000088475, Pfkp, Vps41, H2ac14-ps,
H2bc14, H2bc22, H2ac22, ENSMUSG00000105839, Zfp184, Gm11280, Zfp322a, H4c6, H3c6, Gm40909, Gm48766, Gm37698, Iars1, Cks2, Zfp346, Gm10782, Smad5, ENSMUSG00000076246, Zfp935, Zfp1008, ENSMUSG00000095020, Gm47585, ENSMUSG00000110393, Ptdss1, Mterf3,
Zfp708, Gm36529, Clptm1l, Gm47469, Ell2, ENSMUSG00000114125, 9330111N05Rik, Gm4211, Gm17750, Vcan, Tmem167, Gm47520, Msh3, Dhfr, Aggf1, Tnpo1, Cdk7, Gm29341, Erbin, Arl15, Zswim8, Dusp13b, ENSMUSG00000084940, Gm52992, Mir7672,
Hesx1, Frmpd2, Mmrn2, Gm49024, Tspan14, Ktn1, Otx2, Ap5m1, Exoc5, Naa30, Ttc5, Rpgrip1, Mettl3, Abhd4, Gm49021, Spata13, Tnfrsf19, Fdft1, Mtmr9, Rp1l1, Elp3, Trim35, 1700001G11Rik, Chmp7, Rhobtb2,
Sucla2, Zc3h13, Gpalpp1, Nufip1, Diaph3, Pcdh9, 4930432J09Rik, Nipbl, Amacr, Tars1, Drosha, 6030458C11Rik, Cdh10, ENSMUSG00000084873, Marchf6, Gm49263, Derl1, Chrac1, Ptp4a3, Parp10, Exosc4, Fbxl6, Slc52a2, Zfp7, Gm49527,
Ift27, Gm49694, Polr2f, 1700088E04Rik, Tab1, Rps19bp1, L3mbtl2, Gm49476, Aco2, Phf5a, Pnpla3, Siral2, ENSMUSG00000115918, Sco2, Gm15382, Lmbr1l, Tuba1a, Gm49450, ENSMUSG00000100084, I730030J21Rik, Hnrnpa1, Zfp385a, Itga5, Pde1b, Ppp1r1a,
Mir365-1, Mir6365, Smpd4, Klhl24, Gm49607, ENSMUSG00000087979, Rtp4, Bcl6, Gm37419, Ccdc50, Golgb1, Tfg, Nit2, ENSMUSG00000097876, Gm49658, Hspa13, Jam2, Gm10791, Rwdd2b, Usp16, Grik1, Krtap13-23, Gm49704, Synj1, Ifnar1,
Gart, Donson, Gm10785, Dll1, Gm6712, Lnpep, Zfp54, Gm50433, Zfp946, Zfp13, D330041H03Rik, E4f1, Syngr3, Ift140, Chtf18, Rpusd1, Snrpc, Gm26885, Zfp870, Cyp4f13, Zfp563, Abcc10, Rpl7l1, ENSMUSG00000089208, Ubxn6,
Ticam1, Ndufa11, Vmac, Pdzph1, Mtcl1, Gm49949, Lclat1, Galm, C430042M11Rik, Gm19696, ENSMUSG00000098828, ENSMUSG00000099317, ENSMUSG00000105064, Zfp397, Rmp24, Fam13b, Sil1, Gm50149, Dnajc18, Cystm1, Gm50199, Wdr55, Pcdhgc4, ENSMUSG00000118257, Fgf1,
Dmxl1, Cep120, C330018D20Rik, Rbm22, Rps14, Hmgxb3, 2700046A07Rik, Txnl1, Wdr7, Rax, Tcf4, ENSMUSG00000064706, Elac1, Cxxc1, Naa12, Gm50293, ENSMUSG00000117842, Gm30889, Dipk1c, Ndufs8, Pcx, B4gat1, Gm50388, Eif1ad, Banf1,
Arl2, Pygm, Prdx5, Trmt112, ENSMUSG00000088680, Atl3, Lbhd1, Gm49403, Myrf, Tmem109, Stx3, Fam111a, Mir1192, Prkg1, Sgms1, Rpp30, Pde6c, Gm50194, ENSMUSG00000117823, Arl3, Sfxn2, Taf5, Stn1, Dusp5, Gpam,
ENSMUSG00000118099, Tcf7l2, Afap1l2, Gm13184, Prpf18, Sephs1, Gata3, ENSMUSG00000025783, Gata3un, Gm37520, Mindy3, Trdmt1, Vim, Msrb2, Etl4, Traf2, Qsox2, Brd3, Rapgef1, ENSMUSG00000085224, Dnm1, Ciz1, Mir2861, Mir3960, Rc3h2,
ENSMUSG00000108210, Ermn, Ppig, Myo3b, Cdca7, ENSMUSG00000087176, Lnpk, ENSMUSG00000087205, Cerkl, Med19, Tmx2, Gm28635, ENSMUSG00000097187, Timm10, Acp2, ENSMUSG00000086206, Ambra1, ENSMUSG00000083951, Large2, ENSMUSG00000083204, Traf6, Pax6, Kif18a, Emc7, ENSMUSG00000103562,
D330050G23Rik, Ccndbp1, Hypk, Serinc4, Bub1, Polr1b, Snrpb, Ebf4, Spef1, Pank2, Rnf24, Shld1, Snap25, Kif16bos, Zfp133-ps, Insm1, Nxt1, Gm38221, Gm14133, Fam110a, H13, Hck, ENSMUSG00000079001, ENSMUSG00000084897, Ppp1r16b,
Wfdc5, Slc12a5, Kcnb1, 1110018N20Rik, Zfp64, Slco4a1, Col9a3, Ttc14, Sox2ot, Intu, Mab21l1, Wwtr1, Slc33a1, Ccnl1, Ntrk1, Cct3, Tsacc, Glmp, Smg5, Ltap1, Ubap2l, Chtop, ENSMUSG00000105819, Tdrkh, ENSMUSG00000097515,
Gm42463, Tuft1, ENSMUSG00000085250, H2ac21, Gm15444, Cd160, Pdzk1, Dennd2c, ENSMUSG00000106105, Lrif1, Strip1, Gnat2, Sypl2, ENSMUSG00000105961, ENSMUSG00000106125, Gm43568, Synpo2, Gm42974, Pitx2, Egf, Lrit3, Cxxc4, Bdh2, Lamtor3, Gm43689,
Gm43723, Lmo4, Spata1, St6galnac5, Lhx8, Wls, Gm24016, Chd7, Triqk, Nbn, Fam219a, Dnai1, Fancg, Rnf38, Gm12493, Aldh1b1, Tdrd7, Ncbp1, Tstd2, ENSMUSG00000096713, Tyrp1, ENSMUSG00000096801, Rps6, Hook1, 9530080O11Rik,
ENSMUSG00000088548, Gm12681, Dnajc6, Dynlt5, Yipf1, Slc1a7, Rnf11, Cdkn2c, Tal1, Urod, Kdm4a, 2610528J11Rik, Tmem125, Gm12898, Gm37817, Trit1, Mycbp, Srsf4, Epb41, Gmeb1, Rab42, Trnau1ap, Sesn2, Atp5if1, Ubxn11,
ENSMUSG00000092812, Maco1, Alpl, Gm13016, Dhrs3, Tnfrsf8, Camta1, Acot7, Rpl22, ENSMUSG00000087437, Prxl2b, C1qtnf12, Steap2, Nup42, Kmt2c, Cnpy1, Slc5a6, Atraid, ENSMUSG00000101678, Gtf3c2, Rbks, Babam2, Mxd4, Add1, Mir7036b,
Nop14, Lrpap1, Sh3tc1, Tmem128, Prom1, Rbpj, Gm43779, Gm43705, Rbm47, Gm26725, Uchl1, Uchl1os, Slain2, Fryl, ENSMUSG00000107272, Pdgfra, Gm19619, Cnot6l, Cops4, ENSMUSG00000087786, Wdfy3, ENSMUSG00000106492, Dr1, Idua, Ankle2,
ENSMUSG00000104970, 2900026A02Rik, Srsf9, Wsb2, Ccdc63, ENSMUSG00000086916, Galnt17, Gtf2ird2, Zp3, Dtx2, Zkscan1, Mblac1, Gpc2, Gm43720, Fscn1, Dmrt1i, Zkscan5, Wasf3, Gm42791, Mm2pr, Fry, Stard13, Dlx5, Lrrc4, Atp6v1f,
Tbxas1, Gm26008, 2010310C07Rik, Rny3, Atp6v0e2, Ccdc126, Gm16499, Tril, Fkbp14, Crhr2, Gm31520, Chmp3, ENSMUSG00000107406, Ino80b, Tex261, Snrpg, Aplf, E230015B07Rik, Efcab12, Aicda, Ano2, Tigar, Fkbp4, Gm10069, Gm44120,
Gm44401, Aebp2, Gm44013, Bhlhe41, Caprin2, Leng8, D030047H15Rik, Leng9, Zfp628, Zfp865, Zfp324, Nop53, ENSMUSG00000093249, Gm29442, Slc1a5, Gemin7, Clasrp, Nectin2, Zfp111, Rps19, Pafah1b3, 4732471J01Rik, Lipe, Egln2, Paf1,
Med29, Catsperg1, Mir7668, Capns1, Gm44662, Zfp507, E130304I02Rik, Gm44992, A230077H06Rik, Lim2, Med25, Gm18706, Sergef, Tph1, Misfa, Klf13, Chsy1, ENSMUSG00000109021, Sv2b, 1500012K07Rik, Gm44639, Vps33b, Rccd1, Hddc3, Furin,
Gm44851, Blm, Gm18806, Abhd17c, ENSMUSG00000097016, Ctsc, Rab38, Gm45220, Arap1, Trim3, Dennd2b, Akip1, Usp47, Nucb2, Syt17, Ubfd1, Ears2, Mylpf, Zfp689, B130055M24Rik, Phkg2, Zfp629, Fbxl19, Gm21974, Nsmce4a,
Zranb1, ENSMUSG00000109598, Sprn, Ifitm1, Rplp2, Mrpl23, Gm6471, ENSMUSG00000073778, Pnpla6, Lrrc8e, Snapc2, Ing1, Mcf2l, Mir9768, Upf3a, Cln8, Gm45271, Defb10, Plat, Gm45164, Pcm1, Ccdc110, Ufsp2, Cfap96, Sap30,
ENSMUSG00000110238, ENSMUSG00000109930, Hpf1, Npy1r, Zfp781a, Zfp964, Lsm4, Pik3r2, ENSMUSG00000100691, Cherp, Gm45705, Hmgxb4, Rbmxl1, ENSMUSG00000082136, Tecr, Rtbdn, Zfp791, Gm35963, Gm45774, Gm31036, Cngb1, Cnot1, 4930513N10Rik, ENSMUSG00000110611, ENSMUSG00000110586,
Cog8, Nip7, D030068K23Rik, Vac14, Ddx19a, Mon1b, A330074K22Rik, Clmb, Gm37497, Spg7, Pard3, Dcun1d5, Dync2h1, Cep57, Smco4, Ppan, Icam4, Dnm2, Septin7, Arhgap32, Kcnj1, Srpra, Foxred1, Msantd2, Vwa5a,
Sc5d, Tbcel, ENSMUSG00000087456, Oaf, Mcam, ENSMUSG00000097617, Cbl, Drc12, Nxpe4, Poglut3, Mir5710, Pkm, ENSMUSG00000084913, B930092H01Rik, Tle3, ENSMUSG00000074256, Anp32a, Gm47350, Anxa2, Tex9, Prtg, Lrrc1, Gm47790, Tpbg, Syncrip,
Gm16262, ENSMUSG00000097777, Gm38375, Amotl2, Acp3, Cish, Hyal3, Rbm6, Amt, Lamb2, Nbeal2, Ctnnb1, Gm47128, Gripap1, Ddx3x, Araf, Zfp182, Mcts1, A630012P03Rik, Pabir2, Mospd1, Ikbkg, G6pdx, Vbp1, Gk,
Fam90a1b, Apoo, Zc4h2, Lpar4, 2810403D21Rik, Apool, Chm, Cldn34c1, Gprasp1, Armcx5, Ripply1, Vcf2, Kantr, Rs1, Zrsr2, Ofd1, Trappc2, Sox17, Snord87, Cspp1, Gm38178, Gsta3, Dst, Amer3, ENSMUSG00000045815,
Gm38033, Sema4c, Vwa3b, Cnga3, Tsga10, Mir6349, Gm28634, Tpp2, Col5a2, Stat1, Inpp1, Casp8, Stradb, Trak2, Gm37737, Gm973, Wdr12, Gm11590, Cmklr2, Mir6899, Pikfyve, Crygf, Ikzf2, Bard1, Atic,
ENSMUSG00000093843, Gm29358, Pnkd, Cnot9, Ptprn, Farsb, Scg2, Mir8096, Ptma, Per2, Asb1, Ndufa10, Ankmy1, Gm37372, Ptpn4, Dbi, Pfkfb2, Dyrk3, Lrrn2, Lgr6, ENSMUSG00000097113, Nek7, Dennd1b, Gm37045, ENSMUSG00000080950,
Rnasel, C230024C17Rik, Mpc2, Aldh9a1, Gm38381, Uap1, Gm37748, Uhmk1, 4930500M09Rik, ENSMUSG00000103983, ENSMUSG00000089803, Pea15a, Gm37950, Kcnj10, Or6k4, Lbr, Fbxo28, Susd4, Hlx, Mtarc2, Iars2, Gm37785, ENSMUSG00000104464, Ptpn14, Vash2,
Atf3, ENSMUSG00000103776, Cr1l, Ppp1r14c, Akap12, Ipcef1, Samd5, ENSMUSG00000096790, Pde7b, Hbs1l, Slc2a12, Taar7e, Echdc1, ENSMUSG00000110830, Ncoa7, Marcks, Tube1, Fam229b, ENSMUSG00000065870, Snord3a, ENSMUSG00000038491, Nr2e1, Pdss2, Cd24a, ENSMUSG00000111377,
Crybg1, Ascc3, Dcbld1, Fam184a, Msl3l2, Gja1, Gm53043, Hk1, Hk1os, Kifbp, Pbld2, Herc4, ENSMUSG00000045391, Sirt1, Lrrtm3, A930033H14Rik, ENSMUSG00000037747, Ggt1, Ddt, Chchd10, Pfkl, Gm56820, ENSMUSG00000099247, Arhgap45, Gpx4,
Hmg20b, Mir1191b, Gm38560, 1700113H08Rik, Actr6, Ikbip, Apaf1, Tmpo, ENSMUSG00000087798, Gm48126, Socs2, 5730420D15Rik, Gm48505, Gm48207, Gm38117, Otogl, Glipr1l1, Glipr1l3, Cpsf6, ENSMUSG00000112796, Gm35696, Rxylt1, Gm47972, Rdh1, Rdh16f1,
Atp5f1b, ENSMUSG00000111947, Timeless, Cnpy2, Ankrd52, Pym1, Cd63, Castor1, Gm11961, Ascc2, Zmat5, Ap1b1, Gm25142, Gm11962, Xbp1, Urgcp, Ddx56, Nacad, 1700042O10Rik, Gm12022, Aftph, Cct4, Pus10, Pex13, ENSMUSG00000032985,
Prorsd1, ENSMUSG00000085165, Gm12094, Cpeb4, Sh3pxd2b, Kcnip1, Adam19, Trim7, Cdk2ap1rt, Mgat1, Gm12192, Clk4, Msantd5l, Aff4, ENSMUSG00000082271, Slc22a4, Zfp39, ENSMUSG00000086063, Mrpl55, 2610507I01Rik, Med9, Med9os, Dhrs7b, Gm12276, Lrrc75a,
Mmgt2, Per1, Aloxe3, Dnah2, Mir1934, ENSMUSG00000084708, Gm25835, Polr2a, Tnk1, Slc16a13, Pelp1, Med11, Ube2g1, Zzef1, Cyb5d2, Mir22hg, Inpp5k, Myo1c, Myo18a, Traf4, Rpl23a, ENSMUSG00000065676, Supt6, Sdf2, Bltp2,
Sarm1, Ift20, Tnfaip1, Lyrm9, Crlf3, Zfp207, Rffl, AA465934, Gas2l2, Gm11439, Appbp2, Appbp2os, Med13, Tubd1, Rps6kb1, ENSMUSG00000098641, ENSMUSG00000104896, Ankfn1, Gm45883, Smim36, Mmd, Hlf, Spag9, ENSMUSG00000085578, 4833417C18Rik,
Hoxb3os, Snx11, Cbx1, ENSMUSG00000081249, Mir152, Sp6, Scrn2, Fbxo47, Gm11630, Cdk12, Ormdl3, Thra, Msl1, Smarce1, Krt19, Jup, Stat3, Cntnap1, Rnd2, ENSMUSG00000064702, 4930417O22Rik, ENSMUSG00000086283, Kif18b, Nmt1, Arhgap27,
Plekhm1, Tlk2, ENSMUSG00000099681, Strada, Slc16a6, Btbd17, Hid1, Jpt1, Mif4gd, Srp68, Ube2o, Gm11732, Gaa, Bahcc1, Faap100, Pde6g, Mafg, Aspscr1, Narf, Zfp750, Asxl2, 1110002L01Rik, Efr3b, 2900045O20Rik, Wdcp,
ENSMUSG00000112723, Lratd1, Gm48558, ENSMUSG00000113544, Myt1l, Sh3yl1, Acp1, Snx13, Ahr, Gm48236, Meox2, ENSMUSG00000064489, Cfl2, ENSMUSG00000113209, Gm27014, Prorp, Mipol1, Klhl28, Togaram1, Mis18bp1, Gm48059, Frmd6, ENSMUSG00000113900, 2700049A03Rik, Jkamp,
L3hypdh, Rtn1, Ppm1a, Gm8075, ENSMUSG00000087700, Rhoj, Sgpp1, Syne2, Esr2, ENSMUSG00000077791, AI463170, Rab15, Erh, Slc39a9, Ccdc177, Srsf5, ENSMUSG00000112880, Mideas, Fam161b, Coq6, Acyp1, Gm47863, Tmem63c, Vipas39, Gm48873,
Tshr, Cep128, Gtf2a1, Psmc1, Gm40557, ENSMUSG00000113817, Golga5, Syne3, Gm19554, Bcl11b, Gm22079, Cep170b, Gm48010, ENSMUSG00000053499, Edaradd, Gm48445, Gm48455, Gm26129, Psma2, Mrpl32, Zscan26, Zkscan8, H2ac15, H2bc15, ENSMUSG00000105580,
H2bc12, ENSMUSG00000105874, ENSMUSG00000085770, Gm47127, Eci2, 1700011B04Rik, Nrn1, Ssr1, Gm2233, Gm33489, Gm33630, Gm27007, ENSMUSG00000113987, Nhlrc1, Gm48581, Rpl17-ps6, Fam120a, Gm22806, Txndc15, Mir6369, Naa35, Gm3604, ENSMUSG00000095876, Gm48795, Ptch1,
Gm30709, Ercc6l2, Slc71a2, Zfp759, Zfp874b, Gm8062, ENSMUSG00000112964, Gm47467, Gm46430, Gm48302, Skic3, 3110006O06Rik, ENSMUSG00000114639, Cetn3, Gm55122, Xrcc4, Cmya5, Ap3b1, Gm9776, Tbca, Poc5, Ankrd31, Hexb, ENSMUSG00000097932, 5330416C01Rik,
ENSMUSG00000114414, Ccnb1, Adamts6, Rgs7bp, Pde4d, Rab3c, ENSMUSG00000086201, Gpx8, Itga2, Pelo, Nim1k, ENSMUSG00000114369, Gm48600, Cadps, Cdhr18, Slc4a7, Nr1d2, Kcnk5, Ppp3cb, Ap3m1, Adk, Kat6b, ENSMUSG00000048628, ENSMUSG00000089887, Slmap,
Dennd6a, Arhgef3, Lrtm1, Tkt, Itih4, Ankrd28, Mapk8, Rbp3, Rgr, Cdhr1, Gm49124, Ddhd1, Mir5131, Gm48911, Gm34756, E130120K24Rik, Cdkn3, Gm48975, ENSMUSG00000021846, Otx2os1, Gm49154, Gm49256, Traj15, Traj14, Traj13,
Dad1, Psmb5, Efs, Thtpa, Ap1g2, Emc9, Irf9, Gmpr2, Nedd8, Sdr39u1, Lats2, Gm49361, Sap18, Mir3077, Fgf9, Rcbtb1, Dleu7, Mir124a-1hg, Fbxo16, Stc1, ENSMUSG00000114833, Nkx3-1, ENSMUSG00000106195, Fndc3a, Rcbtb2,
Lpar6, Gm48954, Akap11, Gm49542, Ednrb, Rbm26, Dct, Slc1a3, Dnajc21, Rai14, 1810049J17Rik, Cdh9, Trio, Rpl30, ENSMUSG00000115685, Gm34150, Ncald, Gm41307, ENSMUSG00000084562, Eif3e, ENSMUSG00000060530, Tmem65, Gm48947, Lratd2, Myc,
ENSMUSG00000099295, Asap1, Gm9568, Smpd5, Zftraf1, Rbfox2, Txn2, Eif3d, ENSMUSG00000097085, Gm10865, Fam227a, Josd1, Gm49412, Rpl3, ENSMUSG00000105167, Srebf2, ENSMUSG00000098745, ENSMUSG00000115931, Tspo, Ttll12, Nup50, Wnt7b, Creld2, Alg12, Mapk12,
Sbf1, Miox, Chkb, ENSMUSG00000079242, Gm44502, Kif21a, Prickle1, Amigo2, Olfr278-ps1, Tuba1b, Prpf40b, Gm49485, Dazap2, ENSMUSG00000097093, Smagp, Atg101, Krt76, Pcbp2, Mir688, Calcoco1, Hoxc13, Hoxc10, Smug1, Zfp263, Coro7,
Septin12, Gm49455, Gm15897, Ercc4, Mrtfb, Parn, Gm49432, Gm49538, Mapk1, Ranbp1, Eif2b5, Alg3, Eef1akmt4, Eef1ece2, Clcn2, Igf2bp2, Tra2b, Etv5, Fetub, Lpp, Ppp1r2, Bdh1, Gm15743, ENSMUSG00000116793, Dlg1,
Ubxn7, Tfrc, Tnk2, 1700007L15Rik, Gsk3b, Igsf11, Zbtb20, Cip2a, Dzip3, Alcam, 4930547E14Rik, Cadm2, Robo1, Mir99ahg, Gm21816, Gm33255, Tiam1, Son, Morc3, ENSMUSG00000116927, Scaf8, Gm21926, Arid1b, Serac1, Gtf2h5
